Organism: Drosophila melanogaster
Source: Gene Ontology annotations
Aspect: biological process
Evidence codes: IBA biological aspect of ancestor; IEA electronic annotation; IMP mutant phenotype

Genes annotated directly (2):
- rad50 (rad50): involved in, IMP PMID:15296753; IBA; IEA
- spn-B (spindle B): involved in, IBA

GO term: telomere maintenance via recombination
Any recombinational process that contributes to the maintenance of proper telomeric length.
Identifier: GO:0000722
Parent terms: is a telomere maintenance; is a mitotic recombination
